Term: renal glomerulus
Species: Homo sapiens
Database: TISSUES (Jensen lab), knowledge channel; confidence from 1 to 5
Description: Globular tufts of capillaries, one projecting into the expanded end or capsule of each of the uriniferous tubules, which together with its surrounding capsule (glomerular capsule) constitute the renal corpuscle.
Identifier: BTO:0000530
Parent terms: part of renal corpuscle
Child terms with annotated genes: mesangium (23)
Aspect: BrendaTissueOBO

Genes annotated directly: confidence 4, UniProtKB-RC (24):
- AQP1 (aquaporin 1 (Colton blood group))
- ARHGAP5 (Rho GTPase activating protein 5)
- ARHGEF10L (Rho guanine nucleotide exchange factor 10 like)
- ATP6AP2 (ATPase H+ transporting accessory protein 2)
- C1orf198 (chromosome 1 open reading frame 198)
- DIAPH3 (diaphanous related formin 3)
- DOCK7 (dedicator of cytokinesis 7)
- ELAPOR2 (endosome-lysosome associated apoptosis and autophagy regulator family member 2)
- H0YN99_HUMAN
- NAA60 (N-alpha-acetyltransferase 60, NatF catalytic subunit)
- OSTC (oligosaccharyltransferase complex non-catalytic subunit)
- P2RX5 (purinergic receptor P2X 5)
- PGM1 (phosphoglucomutase 1)
- PLAU (plasminogen activator, urokinase)
- SERPINB7 (serpin family B member 7)
- SLC16A4 (solute carrier family 16 member 4)
- SLC30A4 (solute carrier family 30 member 4)
- SLCO3A1 (solute carrier organic anion transporter family member 3A1)
- TRIM46 (tripartite motif containing 46)
- VEGFA (vascular endothelial growth factor A)
- WDR81 (WD repeat domain 81)
- WNT5A (Wnt family member 5A)
- XRN1 (5'-3' exoribonuclease 1)
- ZFHX4 (zinc finger homeobox 4)
